Organism: Mus musculus
Source: Mouse Genome Informatics, Mammalian Phenotype annotations of single-gene genotypes

Genes whose perturbation gives this phenotype (2):
- Trp53 (transformation related protein 53): Trp53<tm3.1Glo>/Trp53<tm3.1Glo> PMID:15607981
- Cdkn1a (cyclin dependent kinase inhibitor 1A): Cdkn1a<tm1Tyj>/Cdkn1a<tm1Tyj> PMID:10571777

Phenotype: increased DNA replication
any anomaly in the chemical reactions and pathways resulting an increase in new strands of DNA being synthesized
Identifier: MP:0021085
Synonyms: elevated DNA replication
Parent terms: is a abnormal DNA replication
